microRNA set: Chronic Pain
Species: Mus musculus
Database: miEAA, MNDR mature

microRNAs (86):
mmu-let-7b-5p mmu-let-7c-5p mmu-let-7e-5p mmu-miR-100-5p mmu-miR-10a-5p mmu-miR-1192 mmu-miR-124-3p mmu-miR-125a-5p mmu-miR-125b-5p mmu-miR-128-3p mmu-miR-132-3p mmu-miR-133a-3p mmu-miR-134-5p mmu-miR-135a-5p mmu-miR-138-1-3p mmu-miR-138-5p mmu-miR-139-3p mmu-miR-140-5p mmu-miR-146a-5p mmu-miR-148b-3p mmu-miR-150-5p mmu-miR-151-3p mmu-miR-155-5p mmu-miR-16-5p mmu-miR-17-5p
mmu-miR-181c-5p mmu-miR-185-5p mmu-miR-186-5p mmu-miR-191-5p mmu-miR-193b-3p mmu-miR-1a-3p mmu-miR-204-5p mmu-miR-206-3p mmu-miR-207 mmu-miR-210-3p mmu-miR-212-3p mmu-miR-214-3p mmu-miR-222-3p mmu-miR-223-3p mmu-miR-23b-3p mmu-miR-24-1-5p mmu-miR-24-3p mmu-miR-26a-5p mmu-miR-291b-3p mmu-miR-296-3p mmu-miR-29a-3p mmu-miR-29c-3p mmu-miR-30a-5p mmu-miR-30b-5p mmu-miR-30d-5p
mmu-miR-31-5p mmu-miR-320-3p mmu-miR-323-3p mmu-miR-325-3p mmu-miR-331-3p mmu-miR-335-3p mmu-miR-34b-3p mmu-miR-369-3p mmu-miR-376b-3p mmu-miR-380-5p mmu-miR-382-5p mmu-miR-383-5p mmu-miR-384-5p mmu-miR-431-5p mmu-miR-433-5p mmu-miR-434-3p mmu-miR-451a mmu-miR-487b-3p mmu-miR-494-3p mmu-miR-497a-3p mmu-miR-497a-5p mmu-miR-497b mmu-miR-503-3p mmu-miR-503-5p mmu-miR-539-5p
mmu-miR-668-3p mmu-miR-675-5p mmu-miR-690 mmu-miR-691 mmu-miR-709 mmu-miR-710 mmu-miR-770-5p mmu-miR-875-3p mmu-miR-883a-5p mmu-miR-9-5p mmu-miR-99a-5p
